Organism: Mus musculus
Source: Rat Genome Database disease ontology annotations
Evidence codes: IGI genetic interaction; ISO sequence orthology

Genes annotated directly (41):
- Agtr2 (angiotensin II receptor, type 2): ISO from CTD PMID:21239663
- Ang (angiogenin, ribonuclease, RNase A family, 5): ISO from CTD PMID:21239663
- Atp6v0d2 (ATPase, H+ transporting, lysosomal V0 subunit D2): ISO from CTD PMID:21239663
- C1qb (complement component 1, q subcomponent, beta polypeptide): ISO from CTD PMID:21239663
- Cacnb3 (calcium channel, voltage-dependent, beta 3 subunit): ISO from CTD PMID:21239663
- Cdh3 (cadherin 3): ISO from CTD PMID:21239663
- Cfd (complement factor D): ISO from CTD PMID:21239663
- Col11a1 (collagen, type XI, alpha 1): ISO from CTD PMID:21239663
- Col4a1 (collagen, type IV, alpha 1): ISO from ClinVar PMID:25741868
- Cyp17a1 (cytochrome P450, family 17, subfamily a, polypeptide 1): ISO from CTD PMID:18645707
- Ehmt1 (euchromatic histone methyltransferase 1): ISO from ClinVar PMID:25741868
- Fgd2 (FYVE, RhoGEF and PH domain containing 2): ISO from CTD PMID:21239663
- Gabra1 (gamma-aminobutyric acid type A receptor subunit alpha 1): ISO from CTD PMID:21239663
- Gjb4 (gap junction protein, beta 4): ISO from ClinVar PMID:25741868
- Gkn1 (gastrokine 1): ISO from CTD PMID:21239663
- Gpr34 (G protein-coupled receptor 34): ISO from CTD PMID:21239663
- Iars2 (isoleucine-tRNA synthetase 2, mitochondrial): ISO from CTD PMID:21239663
- Ihh (Indian hedgehog): ISO from CTD PMID:21239663
- Ikzf1 (IKAROS family zinc finger 1): ISO from ClinVar PMID:28492532
- Madcam1 (mucosal vascular addressin cell adhesion molecule 1): ISO from CTD PMID:21239663
- Magohb (mago homolog B, exon junction complex core component): ISO from CTD PMID:21239663
- Mfap2 (microfibrillar-associated protein 2): ISO from CTD PMID:21239663
- Ms4a1 (membrane-spanning 4-domains, subfamily A, member 1): ISO from CTD PMID:21239663
- Nfkb1 (nuclear factor of kappa light polypeptide gene enhancer in B cells 1, p105): ISO from CTD PMID:21239663
- Nmt2 (N-myristoyltransferase 2): ISO from CTD PMID:21239663
- Nr2f1 (nuclear receptor subfamily 2, group F, member 1): ISO from CTD PMID:21239663
- Nxph2 (neurexophilin 2): ISO from CTD PMID:21239663
- Ofd1 (OFD1, centriole and centriolar satellite protein): ISO from ClinVar PMID:25741868
- Pex14 (peroxisomal biogenesis factor 14): ISO from CTD PMID:21239663
- Prkn (parkin RBR E3 ubiquitin protein ligase): ISO from CTD PMID:21239663
- Ptger4 (prostaglandin E receptor 4 (subtype EP4)): ISO from CTD PMID:21239663
- Ptgs1 (prostaglandin-endoperoxide synthase 1): ISO from CTD PMID:21239663
- Rpl5 (ribosomal protein L5): ISO from CTD PMID:21239663
- Sfrp4 (secreted frizzled-related protein 4): ISO from CTD PMID:21239663
- Smarcb1 (SWI/SNF related BAF chromatin remodeling complex subunit B1): susceptibility, IGI PMID:29684361
- Timd4 (T cell immunoglobulin and mucin domain containing 4): ISO from CTD PMID:21239663
- Tmbim4 (transmembrane BAX inhibitor motif containing 4): ISO from CTD PMID:21239663
- Tmem59l (transmembrane protein 59-like): ISO from CTD PMID:21239663
- Tmod1 (tropomodulin 1): ISO from CTD PMID:21239663
- Uox (urate oxidase): ISO from CTD PMID:21239663
- Vhl (von Hippel-Lindau tumor suppressor): susceptibility, IGI PMID:29684361

Further genes annotated to more specific terms (178):
Pecam1 Rhpn1 Rarres2 Plekhg5 Npb Foxp3 Zfp13 Lratd1 Ddx54 Hsd3b2 Ube2h Bcl2 Ptger3 Adarb1 Morn1 Ins2 Hsd17b7 Amh Fbxo44 Larp4 Th Mapre3 Ltk Tmem151b Nmnat3
Mapk8ip3 Hsd3b1 Hmmr Ccnb1 Tead2 Adgrd2-ps Fst Hook3 Sftpc Ighg1 Dmd Fgf18 Nop53 Capn10 Ncoa2 Il34 Tmeff2 Lep Spata21 Mgat5b Lhb Cntrob Atf1 Srd5a1 Mybl1
Zmym5 Tmf1 Pgr Vdr Adrb3 Tfrc Ncoa4 Nr3c1 Prkd2 Gab1 Sap30l Camk2d Cks2 Mad2l1 Slpi Tbx1 Cd36 Nr3c2 Ttll9 Lifr Ptafr Ccne2 Rab2a Malat1 Cdc6
Gdf9 Akr1c18 Anln Cldn4 Bcl11a Star Atp5f1b Gnas Rasl10b Cep55 Pbk Adrb2 Adipoq Cimap1b Ttk Rbp4 Bmp15 Gp1bb Errfi1 Tnpo2 Mpeg1 Sct Racgap1 Manea Cdh15
Azgp1 Gip Runx3 Cmtr2 Rrm2 Arhgap23 Adra1d S100a7a Akr1c21 Trpv6 Ngfr Elavl3 Akt2 Sptbn4 Bloc1s3 Scnn1a Nrg1 Serpine1 Kics2 Lmna Tmem151a Adra1b Mtnr1b Lsm5 Hells
Cyp19a1 Fshr Bax Pnpla2 Dcbld2 Rp2 Tab1 Tonsl Tcf15 Srsf10 Fut7 Rpl37a Flt4 Pdlim4 Dlg4 Kif7 Hacd1 Dact3 Emsy Scn2a Akr1c20 Gm40318 Carmil3 Iqcc Isyna1
Mmp2 Arid1b Lpcat2 Abcb6 Comt Tnfsf10 Thap3 Igf1 Tnrc6b Bbof1 Rexo1 Gpx3 Lif Cav1 Ptcra Aspm Adra1a Ncor1 Cyp1a1 Top2a Pde3b Adamts7 Adm Pwwp2b Zswim9
Vegfa Arhgap30 Sox15

Disease: ovarian cyst
An ovarian disease that is characterized by the presence of a fluid-filled sac and is located in the ovary.
Identifier: DOID:5119
Synonyms: ovarian cysts
Parent terms: is a ovarian disease; is a Cysts
Child terms with annotated genes: polycystic ovary syndrome (179)
